Organism: Homo sapiens
Source: Harmonizome dataset HumanCyc Pathways
Set type: pathway
Association: protein-pathway associations from curated pathways
Measurement: association by literature curation

Genes (13):
- IMPA1 (inositol monophosphatase 1)
- INPP5B (inositol polyphosphate-5-phosphatase B)
- INPP5J (inositol polyphosphate-5-phosphatase J)
- INPP5K (inositol polyphosphate-5-phosphatase K)
- BPNT2 (3'(2'), 5'-bisphosphate nucleotidase 2)
- INPP5A (inositol polyphosphate-5-phosphatase A)
- SYNJ2 (synaptojanin 2)
- SYNJ1 (synaptojanin 1)
- OCRL (OCRL inositol polyphosphate-5-phosphatase)
- IMPA2 (inositol monophosphatase 2)
- INPPL1 (inositol polyphosphate phosphatase like 1)
- INPP5F (inositol polyphosphate-5-phosphatase F)
- INPP1 (inositol polyphosphate-1-phosphatase)

Gene list: D-myo-inositol (1,4,5)-trisphosphate degradation
Link: http://humancyc.org/HUMAN/NEW-IMAGE?type=PATHWAY&object=PWY-6363
